# TP53 Regulates Transcription Of Death Receptors And Ligands R-HSA-6803211

Organism: Homo sapiens
Source: Enrichr library Reactome 2022
Set type: genes taking part in a curated pathway
Resource: https://reactome.org/download-data

Genes (12):
- FASN (fatty acid synthase)
- IGFBP3 (insulin like growth factor binding protein 3)
- PPP1R13B (protein phosphatase 1 regulatory subunit 13B)
- TMEM219 (transmembrane protein 219)
- TNFRSF10A (TNF receptor superfamily member 10a)
- TNFRSF10B (TNF receptor superfamily member 10b)
- TNFRSF10C (TNF receptor superfamily member 10c)
- TNFRSF10D (TNF receptor superfamily member 10d)
- TP53 (tumor protein p53)
- TP53BP2 (tumor protein p53 binding protein 2)
- TP63 (tumor protein p63)
- TP73 (tumor protein p73)
